protein tetramerization
Bos taurus, Gene Ontology annotations

The formation of a protein tetramer, a macromolecular structure consisting of four noncovalently associated identical or nonidentical subunits.

Identifier: GO:0051262
Synonyms: protein tetramer assembly; protein tetramer biosynthesis; protein tetramer biosynthetic process; protein tetramer formation
Parent terms: is a protein complex oligomerization
Child terms with annotated genes: protein homotetramerization (44); protein heterotetramerization (12)
Aspect: biological process
Evidence codes: IEA electronic annotation; ISS sequence or structural similarity

Genes annotated directly (2):
- SNUPN (snurportin 1): involved in, ISS; IEA
- SHMT2 (serine hydroxymethyltransferase 2): involved in, IEA; ISS

Genes annotated directly: involved in, IEA (19):
- CPSF6 (cleavage and polyadenylation specific factor 6)
- CPSF7 (cleavage and polyadenylation specific factor 7)
- CUTC (cutC copper transporter)
- FKRP (fukutin related protein)
- KCNC1 (potassium voltage-gated channel subfamily C member 1)
- KCNC3 (potassium voltage-gated channel subfamily C member 3)
- MS4A1 (membrane spanning 4-domains A1)
- NUDT21 (nudix hydrolase 21)
- PKD2L1 (polycystin 2 like 1, transient receptor potential cation channel)
- SNCA (synuclein alpha)
- STK3 (serine/threonine kinase 3)
- STK4 (serine/threonine kinase 4)
- TP53 (tumor protein p53)
- TP63 (tumor protein p63)
- TP73 (tumor protein p73)
- TRPM1 (transient receptor potential cation channel subfamily M member 1)
- TRPM3 (transient receptor potential cation channel subfamily M member 3)
- TRPM6 (transient receptor potential cation channel subfamily M member 6)
- TRPM7 (transient receptor potential cation channel subfamily M member 7)

Genes annotated directly: involved in, ISS (4):
HOMER1, OXA1L, PEX5, PKD2

Further genes annotated to more specific terms (48):
A0AAA9S9T4 ACACA ALDH1A2 ALDH1A3 ALDH9A1 APIP APPL2 AQP2 AQP4 ATP5IF1 CBR4 CBY1 CRTC1 CRTC2 CRTC3 CRYZ FARSB GRIA3 HCN1 HSD17B10 HSD17B8 ICAM5 ITPR1 ITPR3 KCNJ12
KCNJ2 KCNN4 KCNT1 KRT1 KRT10 LOC112443696 MCOLN1 ME1 OSBPL2 PKD1 RRM1 SAMHD1 SHMT1 SSBP1 TDO2 THG1L TK1 TRPA1 TRPM2 TRPM4 UPB1 USP16 VASP
